Structure: ureteric trunk (part 1 of 2)
Species: Mus musculus
Database: Alliance of Genome Resources curated wild-type expression
Identifier: EMAPA:27697
Parent terms: part of metanephros; part of primitive collecting duct; part of collecting duct
Child terms with annotated genes: medullary collecting duct (236); cortical collecting duct (233); outer medullary collecting duct (162); inner medullary collecting duct (148)
Aspect: anatomical structure

Genes expressed here (944):
- 4930529C04Rik (RIKEN cDNA 4930529C04 gene): (TS23, RNA in situ)
- 4930555K19Rik: (TS23, RNA in situ)
- A630001G21Rik: (TS23, RNA in situ)
- AA986860: (TS26, RNA in situ)
- Abr: (TS28, RNA in situ)
- Adgrg1: (TS26, RNA in situ)
- Adgrg6: (TS23, RNA in situ) PMID:37566066
- Adh1: (TS23, RNA in situ)
- Adipor1: (TS23, RNA in situ)
- Adnp2: (TS23, RNA in situ)
- Afdn: (TS23, RNA in situ)
- Aff4: (TS23, RNA in situ)
- Ahctf1: (TS23, RNA in situ)
- Ahnak: (TS23, RNA in situ)
- Ajuba: (TS23, RNA in situ)
- Akap10 (A kinase anchor protein 10): (TS23, RNA in situ)
- Akna: (TS23, RNA in situ)
- Akt1: (TS23, RNA in situ)
- Akt2: (TS23, RNA in situ)
- Aktip: (TS26, RNA in situ)
- Alx1: (TS23, RNA in situ)
- Amfr: (TS23, RNA in situ)
- Ap1m2 (adaptor protein complex AP-1, mu 2 subunit): (TS26, RNA in situ)
- Aqp2: (TS27, RNA in situ) PMID:33197428; (TS24, immunohistochemistry) PMID:39137214; 3 more
- Aqp3 (aquaporin 3): (TS28, RNA in situ)
- Aqp6: (TS28, RNA in situ)
- Arcn1: (TS23, RNA in situ)
- Arf1: (TS23, RNA in situ)
- Arhgef12: (TS23, RNA in situ)
- Arid1a: (TS23, RNA in situ)
- Arid2: (TS23, RNA in situ)
- Arid5b: (TS23, RNA in situ)
- Arl2bp: (TS20, RNA in situ)
- Arnt: (TS23, RNA in situ)
- Arnt2 (aryl hydrocarbon receptor nuclear translocator 2): (TS23, RNA in situ)
- Arrb1: (TS23, RNA in situ)
- Arsa: (TS23, RNA in situ)
- Ascl1: (TS23, RNA in situ)
- Ascl2: (TS23, RNA in situ)
- Asf1a: (TS23, RNA in situ)
- Asf1b: (TS23, RNA in situ)
- Ash2l: (TS23, RNA in situ)
- Atf1: (TS23, RNA in situ)
- Atf2: (TS23, RNA in situ)
- Atf4: (TS23, RNA in situ)
- Atf5: (TS23, RNA in situ)
- Atf6b: (TS23, RNA in situ)
- Atf7: (TS23, RNA in situ)
- Atp1a1: (TS23, RNA in situ)
- Atp1b1 (ATPase, Na+/K+ transporting, beta 1 polypeptide): (TS23, RNA in situ)
- Atp6v0a4: (TS23, RNA in situ) PMID:28705898
- Atp6v0d2: (TS23, RNA in situ) PMID:28705898
- Atp6v1b1: (TS23, RNA in situ) PMID:28705898; (TS28, RNA in situ)
- Atxn1: (TS23, RNA in situ)
- Axin2: (TS23, RNA in situ) PMID:28705898
- B4galnt4 (beta-1,4-N-acetyl-galactosaminyl transferase 4): (TS23, RNA in situ) PMID:28705898
- B4galt6: (TS28, RNA in situ)
- Bach1: (TS23, RNA in situ)
- Bard1: (TS23, RNA in situ)
- Baz1a: (TS23, RNA in situ)
- Baz1b: (TS23, RNA in situ)
- Baz2a: (TS23, RNA in situ)
- Baz2b: (TS23, RNA in situ)
- Bcl11a: (TS23, RNA in situ)
- Bclaf1: (TS23, RNA in situ)
- Bfar: (TS23, RNA in situ)
- Bhlhe22: (TS23, RNA in situ)
- Bhlhe23: (TS23, RNA in situ)
- Birc2: (TS23, RNA in situ)
- Birc3: (TS23, RNA in situ)
- Birc5: (TS23, RNA in situ)
- Birc6: (TS23, RNA in situ)
- Bmal2: (TS23, RNA in situ)
- Bmi1: (TS23, RNA in situ)
- Bmp4 (bone morphogenetic protein 4): (TS20, RNA in situ) PMID:31242448
- Bmpr1a: (TS23, RNA in situ)
- Bmpr1b: (TS23, RNA in situ)
- Brca1: (TS23, RNA in situ)
- Brd2 (bromodomain containing 2): (TS23, RNA in situ)
- Brd3: (TS23, RNA in situ)
- Brd4: (TS23, RNA in situ)
- Brd7: (TS23, RNA in situ)
- Brd9: (TS23, RNA in situ)
- Brpf1: (TS23, RNA in situ)
- Bspry: (TS23, RNA in situ)
- Bsx: (TS23, RNA in situ)
- Btf3: (TS23, RNA in situ)
- Bud31 (BUD31 homolog): (TS23, RNA in situ)
- Bzw2: (TS23, RNA in situ)
- C1qtnf12: (TS23, RNA in situ)
- Cacna2d2: (TS23, RNA in situ)
- Calb1: (TS23, immunohistochemistry); (TS20, immunohistochemistry) PMID:34880332; 4 more
- Calm2: (TS28, RNA in situ)
- Capg: (TS23, RNA in situ)
- Capn15: (TS23, RNA in situ)
- Cbfa2t2: (TS23, RNA in situ)
- Cbl (Cbl proto-oncogene): (TS23, RNA in situ)
- Cblc: (TS23, RNA in situ)
- Ccdc184: (TS23, RNA in situ)
- Ccl27a: (TS23, RNA in situ)
- Cd2ap: (TS28, RNA in situ); (TS25, RNA in situ) PMID:10913159
- Cdc25b: (TS23, RNA in situ)
- Cdc42: (TS23, RNA in situ)
- Cdc42ep2: (TS23, RNA in situ)
- Cdc5l: (TS23, RNA in situ)
- Cdh1: (TS23, RNA in situ); (TS26, RNA in situ)
- Cdkn1a: (TS21, RNA in situ)
- Cdkn2b: (TS23, RNA in situ) PMID:33197428; (TS27, RNA in situ) PMID:33197428
- Cdx1: (TS23, RNA in situ)
- Cebpb (CCAAT/enhancer binding protein beta): (TS23, RNA in situ)
- Cebpg: (TS23, RNA in situ)
- Cenpb: (TS23, RNA in situ)
- Cers5 (ceramide synthase 5): (TS23, RNA in situ)
- Champ1: (TS23, RNA in situ)
- Chd4: (TS23, RNA in situ)
- Chp1: (TS23, RNA in situ)
- Chrnb2: (TS23, RNA in situ)
- Cic: (TS23, RNA in situ)
- Cirsr: (TS23, RNA in situ)
- Ciz1: (TS23, RNA in situ)
- Ckmt1: (TS23, RNA in situ) PMID:28705898
- Cldn6: (TS20, RNA in situ)
- Cldn8: (TS28, RNA in situ); (TS26, RNA in situ)
- Clmn: (TS23, RNA in situ)
- Clock: (TS23, RNA in situ)
- Clu: (TS20, RNA in situ)
- Cnbp: (TS23, RNA in situ)
- Cnot2: (TS23, RNA in situ)
- Cnot7: (TS23, RNA in situ)
- Col18a1: (TS23, RNA in situ); (TS22, immunohistochemistry) PMID:36623578; 1 more
- Commd3: (TS23, RNA in situ)
- Cop1: (TS23, RNA in situ)
- Cops3 (COP9 signalosome subunit 3): (TS23, RNA in situ)
- Cops4: (TS23, RNA in situ)
- Cops5: (TS23, RNA in situ)
- Cops6: (TS23, RNA in situ)
- Cpsf4: (TS23, RNA in situ)
- Creb1: (TS23, RNA in situ)
- Creb3l2 (cAMP responsive element binding protein 3-like 2): (TS23, RNA in situ)
- Creb3l3: (TS23, RNA in situ)
- Crebbp: (TS23, RNA in situ)
- Crip1: (TS23, RNA in situ)
- Crk: (TS23, RNA in situ)
- Csf1r: (TS23, RNA in situ)
- Csnk1e: (TS23, RNA in situ)
- Csnk2a2: (TS23, RNA in situ)
- Csrp2 (cysteine and glycine-rich protein 2): (TS23, RNA in situ)
- Ctcf: (TS23, RNA in situ)
- Ctdsp1: (TS23, RNA in situ)
- Ctdsp2: (TS23, RNA in situ)
- Cthrc1: (TS20, RNA in situ) PMID:25369991; (TS20, RNA in situ); 1 more
- Ctsd (cathepsin D): (TS23, RNA in situ)
- Ctse: (TS23, RNA in situ) PMID:28705898
- Cux1: (TS23, RNA in situ)
- Cx3cl1 (C-X3-C motif chemokine ligand 1): (TS23, RNA in situ)
- Cxadr: (TS23, RNA in situ)
- Cxxc1: (TS23, RNA in situ)
- D17H6S56E-5: (TS23, RNA in situ); (TS23, RNA in situ) PMID:28705898
- Dact2: (TS20, RNA in situ) PMID:20685821; (TS22, RNA in situ) PMID:20685821
- Dad1: (TS23, RNA in situ)
- Daxx: (TS23, RNA in situ)
- Dcp1a: (TS23, RNA in situ)
- Dcun1d3: (TS23, RNA in situ)
- Dcun1d4: (TS23, RNA in situ)
- Deaf1: (TS23, RNA in situ)
- Dhcr7: (TS23, RNA in situ)
- Dido1: (TS23, RNA in situ)
- Dlx1: (TS23, RNA in situ)
- Dlx2: (TS23, RNA in situ)
- Dlx3: (TS23, RNA in situ)
- Dmrta1: (TS23, RNA in situ)
- Dmtf1: (TS23, RNA in situ)
- Dpf1: (TS23, RNA in situ)
- Dpf2: (TS23, RNA in situ)
- Dtl: (TS23, RNA in situ) PMID:28705898
- E2f1 (E2F transcription factor 1): (TS23, RNA in situ)
- E2f4: (TS23, RNA in situ)
- E2f6: (TS23, RNA in situ)
- E4f1 (E4F transcription factor 1): (TS23, RNA in situ)
- Ebf2: (TS23, RNA in situ)
- Ebf4 (early B cell factor 4): (TS23, RNA in situ)
- Edaradd: (TS23, RNA in situ)
- Eed: (TS23, RNA in situ)
- Egr1: (TS23, RNA in situ)
- Egr2: (TS23, RNA in situ)
- Egr3: (TS23, RNA in situ)
- Ehf: (TS23, RNA in situ)
- Eif3f (eukaryotic translation initiation factor 3, subunit F): (TS23, RNA in situ)
- Eif5: (TS23, RNA in situ)
- Elf2: (TS23, RNA in situ)
- Elf3 (E74-like factor 3): (TS23, RNA in situ)
- Elf4: (TS23, RNA in situ)
- Elf5: (TS23, RNA in situ)
- Elk1: (TS23, RNA in situ)
- Elk4: (TS23, RNA in situ)
- Eloa: (TS23, RNA in situ)
- Emx2: (TS23, RNA in situ); (TS20, RNA in situ)
- Ensa: (TS23, RNA in situ)
- Epha1: (TS23, RNA in situ)
- Epor (erythropoietin receptor): (TS23, RNA in situ)
- Eps8l2: (TS26, RNA in situ)
- Eral1: (TS23, RNA in situ)
- Erbb2: (TS23, RNA in situ)
- Ercc6 (excision repair cross-complementing rodent repair deficiency, complementation group 6): (TS23, RNA in situ)
- Erf: (TS23, RNA in situ)
- Esrp2: (TS23, RNA in situ)
- Esrra: (TS23, RNA in situ)
- Etv3: (TS23, RNA in situ)
- Etv6: (TS23, RNA in situ)
- Evx1: (TS23, RNA in situ)
- Ewsr1 (Ewing sarcoma breakpoint region 1): (TS23, RNA in situ)
- Exoc2: (TS23, RNA in situ)
- Extl3: (TS26, RNA in situ)
- Ezh2: (TS23, RNA in situ)
- Fas: (TS23, RNA in situ)
- Fbxo11: (TS23, RNA in situ)
- Ferd3l: (TS23, RNA in situ)
- Fgf10: (TS20, RNA in situ) PMID:31242448
- Fgf12: (TS23, RNA in situ)
- Fgfr2: (TS23, RNA in situ)
- Fhl1: (TS23, RNA in situ)
- Fhl3: (TS23, RNA in situ)
- Fhod1: (TS28, RNA in situ)
- Fiz1: (TS23, RNA in situ)
- Fosl2 (fos-like antigen 2): (TS23, RNA in situ)
- Foxa1: (TS23, RNA in situ)
- Foxa3: (TS23, RNA in situ)
- Foxc1: (TS23, RNA in situ)
- Foxi1: (TS26, RNA in situ); (TS28, RNA in situ); 2 more
- Foxj1: (TS23, RNA in situ)
- Foxj2: (TS23, RNA in situ)
- Foxj3: (TS23, RNA in situ)
- Foxk2: (TS23, RNA in situ)
- Foxl2: (TS23, RNA in situ)
- Foxm1: (TS23, RNA in situ)
- Foxn2: (TS23, RNA in situ)
- Foxn3: (TS23, RNA in situ)
- Foxn4: (TS23, RNA in situ)
- Foxo3: (TS23, RNA in situ)
- Foxo4: (TS23, RNA in situ)
- Foxp4: (TS23, RNA in situ)
- Foxq1: (TS23, RNA in situ) PMID:28705898
- Foxs1: (TS23, RNA in situ)
- Frem2: (TS23, RNA in situ) PMID:28705898
- Frk: (TS26, RNA in situ); (TS28, RNA in situ)
- Fus: (TS23, RNA in situ)
- Gas5: (TS26, RNA in situ)
- Gata2: (TS23, RNA in situ); (TS26, RNA in situ)
- Gata3: (TS23, immunohistochemistry); (TS22, RNA in situ) PMID:21949185; 3 more
- Gclc: (TS26, RNA in situ)
- Gfra1: (TS23, RNA in situ) PMID:28705898; (TS21, knock-in reporter) PMID:23542432
- Ggnbp2: (TS23, RNA in situ)
- Git2: (TS23, RNA in situ)
- Gli3: (TS23, RNA in situ)
- Glis1: (TS23, RNA in situ)
- Glmn: (TS23, RNA in situ)
- Gm2381: (TS23, RNA in situ)
- Gm2a: (TS26, RNA in situ)
- Gmeb1: (TS23, RNA in situ)
- Gna11 (guanine nucleotide binding protein, alpha 11): (TS23, RNA in situ)
- Gnao1 (guanine nucleotide binding protein, alpha O): (TS23, RNA in situ)
- Gnb5: (TS23, RNA in situ)
- Gpc3: (TS21, immunohistochemistry) PMID:15925496
- Grhl1: (TS23, RNA in situ)
- Grhl2: (TS23, RNA in situ)
- Grik5: (TS23, RNA in situ)
- Grina: (TS23, RNA in situ)
- Grtp1: (TS23, RNA in situ)
- Gsc: (TS23, RNA in situ)
- Gsdmc3: (TS23, RNA in situ) PMID:28705898
- Gss: (TS26, RNA in situ)
- Gstm2: (TS26, RNA in situ); (TS28, RNA in situ)
- Gsx2: (TS23, RNA in situ)
- Gtf2a1: (TS23, RNA in situ)
- Gtf2e1 (general transcription factor II E, polypeptide 1 (alpha subunit)): (TS23, RNA in situ)
- Gtf2h2 (general transcription factor II H, polypeptide 2): (TS23, RNA in situ)
- Gtf2h3: (TS23, RNA in situ)
- Gtf2h4: (TS23, RNA in situ)
- Gtf2i: (TS23, RNA in situ)
- Gtf2ird1: (TS23, RNA in situ)
- Gtf3c1: (TS23, RNA in situ)
- Gzf1: (TS23, RNA in situ)
- H2-D1: (TS23, RNA in situ)
- H2-DMa: (TS23, RNA in situ)
- Hapln1: (TS20, RNA in situ) PMID:25369991; (TS21, RNA in situ) PMID:25369991
- Hbp1: (TS23, RNA in situ)
- Hdac2: (TS23, RNA in situ)
- Hes2: (TS23, RNA in situ)
- Hes3: (TS23, RNA in situ)
- Hes6: (TS23, RNA in situ)
- Hes7: (TS23, RNA in situ)
- Hic2: (TS23, RNA in situ)
- Hif1a: (TS23, RNA in situ)
- Hivep3: (TS23, RNA in situ)
- Hltf: (TS23, RNA in situ)
- Hmbox1: (TS23, RNA in situ)
- Hmg20a: (TS23, RNA in situ)
- Hmg20b: (TS23, RNA in situ)
- Hmga2: (TS23, RNA in situ)
- Hmgb1: (TS23, RNA in situ)
- Hmgb2: (TS23, RNA in situ)
- Hmgb3: (TS23, RNA in situ)
- Hmgn1: (TS23, RNA in situ)
- Hmgn2 (high mobility group nucleosomal binding domain 2): (TS23, RNA in situ)
- Hmgxb3: (TS23, RNA in situ)
- Hnf1a: (TS23, RNA in situ)
- Hnf1b: (TS23, RNA in situ)
- Homez: (TS23, RNA in situ)
- Hoxa5: (TS23, RNA in situ)
- Hoxa7: (TS23, RNA in situ)
- Hoxa9: (TS23, RNA in situ)
- Hoxb4: (TS23, RNA in situ)
- Hoxb6: (TS23, RNA in situ)
- Hoxb7: (TS23, RNA in situ)
- Hoxb8: (TS23, RNA in situ)
- Hoxb9: (TS23, RNA in situ)
- Hoxc8: (TS23, RNA in situ)
- Hoxc9: (TS23, RNA in situ)
- Hoxd12: (TS23, RNA in situ)
- Hoxd3: (TS23, RNA in situ)
- Hoxd4: (TS23, RNA in situ)
- Hoxd8 (homeobox D8): (TS23, RNA in situ)
- Hoxd9: (TS23, RNA in situ)
- Hsf1: (TS23, RNA in situ)
- Ibtk: (TS23, RNA in situ)
- Id2: (TS23, RNA in situ)
- Ifngr2: (TS23, RNA in situ)
- Igfbp2: (TS21, RNA in situ)
- Igsf5: (TS26, RNA in situ)
- Ikbkb: (TS23, RNA in situ)
- Ikbkg: (TS23, RNA in situ)
- Ikzf3: (TS23, RNA in situ)
- Ing1: (TS23, RNA in situ)
- Ing2: (TS23, RNA in situ)
- Ing3: (TS23, RNA in situ)
- Ing4 (inhibitor of growth family, member 4): (TS23, RNA in situ)
- Ing5: (TS23, RNA in situ)
- Insrr: (TS23, RNA in situ) PMID:28705898
- Ints12: (TS23, RNA in situ)
- Irak4: (TS23, RNA in situ)
- Irf2: (TS23, RNA in situ)
- Irf3 (interferon regulatory factor 3): (TS23, RNA in situ)
- Irf5: (TS23, RNA in situ)
- Irf6: (TS23, RNA in situ)
- Irf9: (TS23, RNA in situ)
- Irx2: (TS23, RNA in situ)
- Isl2: (TS23, RNA in situ)
- Itpr1: (TS23, RNA in situ)
- Jarid2: (TS23, RNA in situ)
- Jrk: (TS23, RNA in situ)
- Jund: (TS23, RNA in situ)
- Kank1: (TS28, RNA in situ)
- Kat2a: (TS23, RNA in situ)
- Kat2b: (TS23, RNA in situ)
- Kat6b: (TS23, RNA in situ)
- Kat7: (TS23, RNA in situ)
- Kcnk1: (TS28, RNA in situ)
- Kctd5: (TS23, RNA in situ)
- Kdelr1: (TS23, RNA in situ)
- Kdm4a: (TS23, RNA in situ)
- Kdm4b (lysine (K)-specific demethylase 4B): (TS23, RNA in situ)
- Kdm4c: (TS23, RNA in situ)
- Kdm5c (lysine demethylase 5C): (TS23, RNA in situ)
- Kitl: (TS23, RNA in situ)
- Klf10: (TS23, RNA in situ)
- Klf11: (TS23, RNA in situ)
- Klf15: (TS23, RNA in situ)
- Klf16: (TS23, RNA in situ)
- Klf5: (TS23, RNA in situ)
- Klf6: (TS23, RNA in situ)
- Klf7: (TS23, RNA in situ)
- Klhl12: (TS23, RNA in situ)
- Klhl21: (TS23, RNA in situ)
- Klhl26: (TS23, RNA in situ)
- Klhl42: (TS23, RNA in situ)
- Klhl9: (TS23, RNA in situ)
- Kmt2a: (TS23, RNA in situ)
- Kmt2c: (TS23, RNA in situ)
- Krt18: (TS26, RNA in situ)
- Krt7: (TS26, RNA in situ); (TS28, RNA in situ)
- Krt8: (TS24, immunohistochemistry); (TS23, immunohistochemistry) PMID:37566066; 3 more
- L1cam: (TS28, RNA in situ)
- Lama1 (laminin, alpha 1): (TS20, RNA in situ); (TS22, immunohistochemistry) PMID:14697343
- Lamb1: (TS20, RNA in situ)
- Lamtor3: (TS23, RNA in situ)
- Lasp1: (TS23, RNA in situ)
- Lcor: (TS23, RNA in situ)
- Ldb1 (LIM domain binding 1): (TS23, RNA in situ)
- Limd1: (TS23, RNA in situ)
- Limk1: (TS23, RNA in situ)
- Limk2: (TS23, RNA in situ)
- Lims1: (TS23, RNA in situ)
- Lin28b (lin-28 homolog B): (TS20, RNA in situ) PMID:25369991; (TS21, RNA in situ) PMID:25369991
- Litaf: (TS23, RNA in situ)
- Llgl1: (TS23, RNA in situ)
- Lmo1: (TS23, RNA in situ)
- Lmo2: (TS23, RNA in situ)
- Lrp10: (TS23, RNA in situ)
- Lsr (lipolysis stimulated lipoprotein receptor): (TS23, RNA in situ)
- Ltn1: (TS23, RNA in situ)
- Lztr1: (TS23, RNA in situ)
- Lzts3: (TS26, RNA in situ) PMID:21949185
- M6pr: (TS23, RNA in situ)
- Macf1: (TS23, RNA in situ)
- Mad2l1: (TS23, RNA in situ)
- Mafg: (TS23, RNA in situ)
- Mal: (TS26, RNA in situ)
- Maml3: (TS23, RNA in situ)
- Map2k6: (TS23, RNA in situ)
- Map2k7: (TS23, RNA in situ)
- Map3k12: (TS23, RNA in situ)
- Map3k4: (TS23, RNA in situ)
- Map4k1: (TS23, RNA in situ)
- Map4k2: (TS23, RNA in situ)
- Mapk4: (TS23, RNA in situ)
- Mapk8ip3: (TS23, RNA in situ)
- Max: (TS23, RNA in situ)
- Maz: (TS23, RNA in situ)
- Mbtps1: (TS23, RNA in situ)
- Mcrs1: (TS23, RNA in situ)
- Mdk: (TS23, RNA in situ)
- Mdm2: (TS23, RNA in situ)
- Mecom (MDS1 and EVI1 complex locus): (TS23, RNA in situ)
- Med1: (TS23, RNA in situ)
- Med14 (mediator complex subunit 14): (TS23, RNA in situ)
- Med23: (TS23, RNA in situ)
- Med6: (TS23, RNA in situ)
- Mef2a: (TS23, RNA in situ)
- Mef2b (myocyte enhancer factor 2B): (TS23, RNA in situ)
- Mef2d: (TS23, RNA in situ)
- Mesp2: (TS23, RNA in situ)
- Mex3c: (TS23, RNA in situ)
- Mga: (TS23, RNA in situ)
- Mgrn1: (TS23, RNA in situ)
- Mgst1: (TS26, RNA in situ)
- Mier3: (TS23, RNA in situ)
- Mif: (TS26, RNA in situ)
- Mixl1: (TS23, RNA in situ)
- Mllt10: (TS23, RNA in situ)
- Mllt3: (TS23, RNA in situ)
- Mlxip: (TS23, RNA in situ)
- Mnt: (TS23, RNA in situ)
- Morc4: (TS23, RNA in situ)
- Morf4l2: (TS23, RNA in situ)
- Mpnd: (TS23, RNA in situ)
- Mrpl24: (TS23, RNA in situ)
- Mrps25: (TS23, RNA in situ)
- Mrtfb: (TS23, RNA in situ)
- Ms4a6b: (TS23, RNA in situ)
- Mta2: (TS23, RNA in situ)
- Mta3: (TS23, RNA in situ)
- Mterf3: (TS23, RNA in situ)
- Mtf2: (TS23, RNA in situ)
- Mybl1: (TS23, RNA in situ)
- Mycl: (TS23, RNA in situ)
- Mynn (myoneurin): (TS23, RNA in situ)
- Myo5b: (TS23, RNA in situ)
- Nab1: (TS23, RNA in situ)
- Naip2: (TS23, RNA in situ)
- Naip6: (TS23, RNA in situ)
- Ncoa1: (TS23, RNA in situ)
- Ncoa2: (TS23, RNA in situ)
- Ncor1 (nuclear receptor co-repressor 1): (TS23, RNA in situ)
- Ndrg1: (TS23, RNA in situ)
- Nectin2: (TS23, RNA in situ)
- Nelfa: (TS23, RNA in situ)
- Neurl3: (TS23, RNA in situ)
- Neurod6 (neurogenic differentiation 6): (TS23, RNA in situ)
- Neurog1: (TS23, RNA in situ)
- Nfatc3: (TS23, RNA in situ)
- Nfe2l1: (TS23, RNA in situ)
- Nfib: (TS23, RNA in situ)
- Nfix (nuclear factor I/X): (TS23, RNA in situ)
- Nfx1: (TS23, RNA in situ)
- Nfya: (TS23, RNA in situ)
- Nfyb: (TS23, RNA in situ)
- Nfyc (nuclear transcription factor-Y gamma): (TS23, RNA in situ)
- Nhlh1: (TS23, RNA in situ)
- Nid2: (TS23, RNA in situ)
- Nkain1: (TS23, RNA in situ) PMID:28705898
- Nr1h2: (TS23, RNA in situ)
- Nr1i3: (TS23, RNA in situ)
- Nr2c1: (TS23, RNA in situ)
- Nr2c2: (TS23, RNA in situ)
- Nr2f6: (TS23, RNA in situ)
- Nr4a1: (TS23, RNA in situ)
- Nr4a2 (nuclear receptor subfamily 4, group A, member 2): (TS23, RNA in situ)
- Nr4a3: (TS23, RNA in situ)
- Nr6a1: (TS23, RNA in situ)
